# GO0016079 synaptic vesicle exocytosis

Organism: Mus musculus
Source: miEAA, miRWalk GO mature

microRNAs (18):
- mmu-let-7b-5p
- mmu-miR-124-3p
- mmu-miR-136-5p
- mmu-miR-149-5p
- mmu-miR-15a-5p
- mmu-miR-17-5p
- mmu-miR-181a-5p
- mmu-miR-19b-3p
- mmu-miR-223-3p
- mmu-miR-24-3p
- mmu-miR-26a-5p
- mmu-miR-297a-5p
- mmu-miR-301b-3p
- mmu-miR-324-3p
- mmu-miR-34b-5p
- mmu-miR-362-5p
- mmu-miR-7b-5p
- mmu-miR-9-5p
